DrugBank Drug Targets
Organism: Homo sapiens
Source: Harmonizome
Sets of proteins targeted by drugs by manual literature curation

2'-Deoxyguanosine-5'-Triphosphate: NME1
Zomepirac: PTGDR2
Propylhexedrine: SLC18A2, TAAR1
Cardiolipin: SLC25A4
  A phosphatidylglycerol composed of two molecules of phosphatidic acid covalently linked to a molecule of glycerol. (Chemical Entities of Biological Interest Ontology, CHEBI_28494)
1,3-Dihydroxyacetonephosphate: ALDOA, ALDOB, TPI1
Sparfloxacin: ABCC2, SLC22A5, TOP2A
(R,R)-2,3-Butanediol: UBE2D2
Lesopitron: HTR1A
AV608: TACR1
Gonadorelin: GNRHR, GNRHR2
Procyclidine: CHRM1, CHRM2, CHRM3, CHRM4
(4R,2S)-5'-(4-(4-CHLOROBENZYLOXY)PYRROLIDIN-2-YLMETHANESULFONYL)ISOQUINOLINE: PKIA, PRKACA
Levallorphan: OPRM1
N,O6-Disulfo-Glucosamine: ANXA5, FGF1, FGF2, HGF, HS3ST3A1
Thymidine-5'-Triphosphate: TK1, TK2
Levonordefrin: ADRA1A, SLC6A2
SSR-126517E: F10
Cyclohexanol: ADH1B
  An alcohol that consists of cyclohexane bearing a single hydroxy substituent. The parent of the class of cyclohexanols. (Chemical Entities of Biological Interest Ontology, CHEBI_18099)
R115777: FNTB
Enzalutamide: AR
Aminodi(Ethyloxy)Ethylaminocarbonylbenzenesulfonamide: CA2
ANA971: TLR7
Fulvestrant: ESR1
Triphospate: PAPOLA
Streptokinase: F2R, PLA2G4A, PLG
MLN0415: IKBKB
Arcitumomab: CEACAM1
Buspirone: ABCB1, CYP2D6, CYP3A5, CYP3A7, DRD2, HTR1A
  An azaspiro compound that is 8-azaspiro[4.5]decane-7,9-dione substituted at the nitrogen atom by a 4-(piperazin-1-yl)butyl group which in turn is substituted by a pyrimidin-2-yl group at the nitrogen atom. (Chemical Entities of Biological Interest Ontology, CHEBI_3223)
6-Nitroindazole: NOS2, NOS3
Batimastat: ADAM28, ADAMTS5, MMP12, MMP16, MMP8
